elevated follicle stimulating hormone
Homo sapiens, Harmonizome dataset GWASdb SNP-Phenotype Associations

An elevated concentration of follicle-stimulating hormone in the blood. (Human Phenotype Ontology, HP_0008232)

Link: http://jjwanglab.org/gwasdb/gwasdb2/gwasdb2/go_trait/HP:0008232
Set type: phenotype
Association: gene-phenotype associations by manual GWAS curation
Measurement: genetic association by data aggregation from genome-wide association and other genetic association studies

Genes (21):
CYP19A1 MPDU1 SENP3 GYS1 IL1R2 SYNE3 GLDN ADGB NR6A1 MAST4 CUBN ARMC9 ZFPM1 SLC2A5 CYP2R1 UGT1A10 HTR4 ARHGAP24 CACNA2D1 UPK1B AMPH
